# photosensitive trichothiodystrophy 3

Organism: Rattus norvegicus
Source: Rat Genome Database disease ontology annotations
Evidence codes: ISO sequence orthology

A photosensitive trichothiodystrophy that has material basis in homozygous or compound heterozygous mutation in the GTF2H5 gene on chromosome 6q25.3.

Genes annotated directly (1):
- Gtf2h5 (general transcription factor IIH subunit 5): ISO from OMIM; ISO from ClinVar PMID:15220921

Identifier: DOID:0111871
Synonyms: trichothiodystrophy, complementation group A; TTD3; TTDA
Parent terms: is a autosomal recessive disease; is a photosensitive trichothiodystrophy
